Organism: Rattus norvegicus
Source: Alliance of Genome Resources disease annotations
Evidence codes: IEP expression pattern

Associated genes (1):
- Adrb2 (adrenoceptor beta 2): marker, IEP PMID:22178544

Further genes annotated to more specific terms (18):
Aifm1 Artn Bdnf Cav1 Cdkn1a Crp Cyp2e1 Dscaml1 Ercc2 Fdxr Fgfr1 Gdnf Igf1 Igfbp3 Nf2 Smarcb1 Tgfbi Vegfa

Disease: vestibulocochlear nerve disease
Pathological processes of the VESTIBULOCOCHLEAR NERVE, including the branches of COCHLEAR NERVE and VESTIBULAR NERVE. Common examples are VESTIBULAR NEURITIS, cochlear neuritis, and ACOUSTIC NEUROMA. Clinical signs are varying degree of HEARING LOSS; VERTIGO; and TINNITUS.
Identifier: DOID:12657
Synonyms: acoustic nerve disease; Acoustic Nerve Disorder; Acoustic Nerve Disorders; Cochlear Nerve Disease; Cochlear Nerve Diseases; Cochlear Nerve Disorder
Parent terms: is a retrocochlear disease; is a cranial nerve disease
Child terms with annotated genes: Cogan syndrome (2); auditory neuropathy and optic atrophy (1); X-linked deafness 5 (1); vestibular neuronitis (1); acoustic neuroma (13)
